Cervix carcinoma
Homo sapiens, Enrichr library DisGeNET

Set type: genes associated with a disease
Resource: https://www.disgenet.org

Genes (1104):
XRCC6, ABCB1, IFI27, DNMT3A, STIL, EDNRA, SFRP1, ROBO3, SERPINF1, LGALS7, GZMB, CDC45, SCN1A, CD46, HBB, RTRAF, CCDC54, ST6GAL1, USP17L25, LCN2, CADM1, GAPDH, DKK1, IL1B, SDHA,
CASP14, IL1A, LMX1A, ACE, CASP10, NCAM1, LGMN, SOCS1, FOXO1, SIAH1, PDAP1, SOX14, MAFIP, HPSE, ERN1, CHI3L1, LGALS3, AURKC, IL12A, IGF1, FRAT1, AIFM1, PPARG, SLC16A10, DNMT3L,
OGDHL, PIK3CB, TIMP3, CDC123, THBS2, MIR23B, TFPI2, KMT2D, SOX17, NES, OAS3, CASP8, MIR155, GSTM1, CEBPA, TPM1, RAC1, ENOX2, TAFA4, MALAT1, NSD2, TNFAIP8, RAD51B, AMOTL1, MIR107,
PRDM5, TPM3, EZR, CEACAM7, FANCC, PPP1R13L, KIF14, HSD17B13, SH3PXD2A, TERC, ST3GAL4, TFAP2A, ITGAV, IL6R, NFKB1, CLU, DHRS11, NHERF1, SALL3, PMEL, ANXA2, NXF1, PLK1, RPE65, PTTG1,
IL4R, KEAP1, CKB, CCAT1, EI24, TET2, CD40, IFNA2, TNFAIP2, BAG1, TAPBP, HSPB2, LIAT1, CDK16, ST14, FN1, MMP2, ST3GAL3, HBEGF, AKAP4, SDHD, SLC12A6, SOX4, USP7, MIR182,
STAT1, HOTAIR, GSTK1, JUN, MIR29B1, SCYL1, WNT2B, AKR1C3, PAX1, PAK3, SRY, MIR34A, MIR130A, CCL20, NBPF1, EGF, AKIP1, EFNA2, RNF26, KHDRBS1, MIR605, POU4F1, RELA, ETV4, PPBP,
SLC16A4, MIR506, MAGT1, BAX, NR1H2, MAPK8IP2, TRIM59, CSRP1, MTTP, DOC2B, CDKN1A, CIB1, RIMS2, RASSF1, MIR302A, MIR497, AGT, LPIN1, CACNA2D2, SMAD2, LGR5, OPN1SW, SOAT1, DAB2, MIR505,
CHL1, ITPKC, SLC25A26, NELFE, PRKCD, FGF13, MAPK3, DDIT3, METTL9, USP17L24, LTO1, COL11A2, KIN, UBE2C, CTDSPL, TACSTD2, PIN1, CTSL, MDC1, NUCLEOLIN, TLR2, BMP7, ABL2, PLIN3, SERPIND1,
ROBO1, CRYZ, IL18, CDC25A, CUX1, SYT1, LYPD4, PRRT2, ZNRD2, USO1, IRF3, CD53, NPM1, CHEK1, MIR20B, KRT17, TERT, DPYD, HLA-C, ZNF268, NOL7, CPVL, IFNA1, FANCF, PDXP,
DHCR24, ATF3, SFRP5, LGALS1, PSG5, SERPINA3, HGF, HK2, KL, SGK1, CD44, PDLIM4, TCL1A, NDRG2, POLI, TNFRSF10B, GLI1, HMGA1, NPTX1, HSP90B1, CNKSR1, YIPF5, LETMD1, JAK3, PAX8,
CD83, TWIST2, GLB1, COPS6, MIR2861, PTCH2, MIR1246, TNFSF10, TNKS2, C1QBP, RPS12, FOSL1, GDF15, KRT14, SSRP1, ZFHX3, RIPK4, PKM, SLC6A8, REV1, SOX1, MRC1, HIF1A, SERPINB4, PLAU,
ANXA5, GORASP1, FOXO4, ERBB4, SOX2, SUGP1, IL12B, HILPDA, WWOX, RBP4, RALA, SIPA1, CALR, MFN2, INHA, LNPEP, KLK8, PMS2, CMPK1, PPP1R7, PIK3CD, BANF1, GINS1, XIAP, MIR424,
MMRN1, MIR378A, NDUFS6, GEMIN2, IFNG, SGSM3, SRSF2, MMP14, SERPINA1, CAV1, HIC1, BRF1, IL6ST, CAVIN1, SIRT2, GNL3, MIR150, ERCC2, ALPP, CANX, MIA, MYBL2, HLA-DRB1, USP17L26, SUDS3,
LAPTM4B, KTWS, SIX1, LHFPL4, SLC12A5, MIR21, GSN, FGFR3, SND1, PDLIM7, MCM2, MUC1, TLR4, MIR335, CYLD, TP63, MIR149, HLA-DOA, CYP2E1, TICAM2, WNT7A, GJA1, CDKN2A, CA9, GABPA,
CTLA4, CYP1B1, MAP2K4, CYP1A1, TEAD1, CXCL8, NDRG1, FANCL, MAML1, CARD8, EIF4A3, STK11, CCN2, TBL1XR1, SMN2, CRISP2, MIR34B, ATIC, CST6, MYOD1, MIR31, ENPEP, ABCG2, IAPP, ITGA9,
ZFP36, LSM10, PSMD2, HCN1, B4GALT3, GFM1, ADIPOQ, ABCC4, MFAP1, SLC3A2, TNFSF14, NDC80, BDP1, SLC11A1, NOTCH1, ADCY9, ALX1, DKK3, RAD51, FHIT, TIPARP, COASY, ABL1, IL2, EDN1,
ADH1C, RPL23A, RSU1P2, SEMA6A, MIR135B, HLA-DQB2, TIMP1, IL4, ELOF1, HSPA4, POU2F2, MBL2, SLC26A8, RAB5A, PYCARD, CDC20, MLH3, BRF2, MET, MIR17, PGRMC1, FRZB, UCA1, ZBTB7C, TWIST1,
ITGA5, PAEP, MAP2K7, BIRC5, IGF1R, PXN, LZTR1, SMAD4, CUL4B, CDH1, HOXD9, FGF2, HLA-A, SPP1, CCNB1, LINC01193, MOS, MIR125A, NEUROD1, ST7L, EIF4G2, USP17L9P, PTN, MVP, STK39,
USP17L30, CEACAM3, BLCAP, PSMB9, LMLN, TPX2, VCAN, B3GNT3, KRT20, MIR375, CD82, MEN1, SP1, PRKAA1, LAMP3, MCM10, ZNF350, CDKN2B, MGMT, CASP3, SLPI, MLH1, EPHA2, CFTR, ATM,
MIR196B, MIR19B1, HAVCR2, SLC9A1, FANCA, MMP9, MIR211, AQP1, CYP19A1, CFDP1, HSD17B7, MZF1, RENBP, CDH17, PROM1, AMHR2, MIR145, RBBP4, STOM, EVL, TSC22D1, ZIC2, GGH, CMPK2, VDAC1,
DEK, MAL, NNT-AS1, CD47, ATXN1, EIF3A, PABPC4, SRXN1, DNMT1, NPC1, ZMAT3, CTAG1A, IGFBP1, CA11, NUP214, MIR106B, SFRP2, IL10, TP53, RP9, FGF7, MDM2, RAB11FIP3, CCR2, CDC42,
SDC1, DAP, THBS1, TIMELESS, MIR29A, TXNDC5, ZNF521, HOXB8, TFDP2, NT5E, MT-CO2, ITK, GIPC1, MAU2, OR2AG1, UBB, FASLG, CD80, SYCP2, MTRR, NEDD9, NFKBIA, CASP7, TRIP10, SCGB2A2,
BECN1, AMH, MPO, MTHFR, HS3ST2, GAS5, POU2F3, RNH1, RBL1, CCND1, EPHB2, BBC3, RPAIN, SLC12A9, TKT, NOTCH2, NHERF2, PEG3, DIABLO, VEGFA, SPA17, TNFRSF10C, ALDH1A1, NAT2, DDT,
TRIM3, HDAC6, UTF1, TMCC1, GALNT7, ANGPT1, DCK, NQO1, MIR372, OGG1, MIR494, MIR17HG, IFNA13, HOXC8, TNF, UBE2K, MMP16, TLR9, FAS, PTCH1, NFKB2, SEM1, SNORD14E, GLI3, IGFBP5,
UBE2S, ICAM3, FLNB, FPGS, STAT5A, SLN, CXCR4, HLA-DQA1, NOL4, PRDX3, F2RL1, KLF1, MIR143, ALB, KRT19, VIM, MMP3, TMPOP2, BCL2A1, PLAAT4, UBE3A, MSI1, RUVBL1, CCNA1, IFNK,
FOLH1, TAP2, ARHGAP24, VTRNA2-1, LINC00328, VCP, CALM2, MAPK1, MAPK8, POU5F1, CTAG1B, CREB3, NR4A2, NUDCD1, TKTL1, GRN, DLL4, IL13, MYC, CUL5, IGFBP3, IER5, MIR346, CCL2, HIGD1A,
MIR1297, PTGS1, MIR137, GEMIN4, ERAP1, JAK2, FABP5, NANOG, FOXM1, SOX9, MICB, TSC1, TNFRSF10D, TIMM8A, MICA, EPO, PRDX2, ANTXR2, SLCO6A1, HDGF, ZEB2, LBX1, MTDH, PRSS21, MIR26A1,
APRT, MIR590, SBF1, ALPI, SMAD1, FOS, CEACAM5, UCHL1, CKAP4, MIR187, PTEN, MIR124-2, KMT2B, IL27, USP22, EIF4E, ENG, HLA-DQB1, LGALS7B, VTCN1, GSTT1, HCAR1, CCR5, HOXB7, PCNA,
KRAS, ASCC2, IGF2, OCLN, GATA3, SERPINE1, MIR501, BIRC2, IL17F, MYDGF, HBA1, HLA-DPB1, PINX1, MSN, ILF2, HSPB3, ADM, ILK, UBR4, SOD1, EZH2, HIGD1AP1, PTGS2, ACTA1, MLVI4,
BAK1, CYP2D6, SPAG5, DNMT3B, CLSPN, PRKDC, MIR22, KLF4, MTOR, SIRT7, PRIMA1, SHARPIN, FSHR, RHOC, JUNB, SETD2, SH2B1, SLC6A14, TAX1BP3, ZNF582, EGFR, NACC1, TWSG1, UHRF1, MSMB,
CISH, CAT, SMN1, HLA-DPB2, F3, FGFR2, NME1, ZBTB7A, XRCC1, BRI3BP, ATP6AP1, PRSS55, PVT1, MIR146A, CRNDE, AKR1B1, IRF1, MSX1, EFEMP1, MIR374C, RIPK3, MIR183, HP, STAT3, RXFP3,
DNLZ, CYCSP38, HOXA1, SPZ1, AKTIP, IFNB1, MYCN, BAG3, HECW2, ZBTB16, API5, NME1-NME2, CSF1, RUBCNL, CTNNB1, ELF1, CD276, FOXP3, BRCA2, DICER1, NME2, NPAT, PLAA, CALM3, ATR,
MIR205, CDK2, AR, HSPB1, HSP90AA1, HMGA2, NSMCE2, TAP1, BARD1, PIAS3, MIR200A, CLPTM1L, ERBB2, URGCP, VEGFB, AURKA, PLXNB1, WIF1, SNORD35B, SLC16A3, FOLR1, TP53BP1, ARID1A, GNAO1, BMI1,
RAD52, CALM1, TCHP, IL15, GPNMB, STC1, BRAF, ATP12A, LTA, TENT4A, PSG2, USP17L27, KLF6, MIR196A1, JAG1, MT-ND4, TRIM28, ID1, AKR1B10, THBD, USP17L28, HTC2, XPNPEP2, BCL10, CDH13,
MIR19A, PAX8-AS1, ST20, AKT1, NFE2L2, PSMD9, FZD4, ERBB3, E2F1, MCM4, VPS53, TRIM29, LOC105369230, EIF3F, CIP2A, CCL7, VWA5A, RAB40B, KPNB1, SYTL2, ICAM1, RRM2, STOML2, VEGFC, HSF1,
MIR126, MMUT, IBSP, RARA, UVRAG, IFNA17, REV3L, BIRC3, CA12, TCOF1, UGT8, DAPK1, FUNDC1, PLG, ATF1, MIR15B, PPP1R2C, CD34, PSMA1, KLF5, TP73, MMP15, TMC8, BHLHE22, HPGDS,
NOP53, SUZ12, IL1RN, STAT6, INHBE, IRF9, ROS1, MIR203A, CASP1, CASP9, ETS2, SMYD3, TAT, TNFSF9, SNHG12, MIR27B, CD28, TFPI, PIWIL4, LPAR2, TACC3, WNT11, MIR133B, LOX, RIGI,
USP17L29, SNORD14D, ATN1, STAT5B, TMED7, SLC22A3, MCL1, ABCF2, TSG101, LPAR3, USP17L2, FOSB, SLC12A4, SART3, CDK4, EXOC1, SULT1A1, MIR29B2, PIK3CG, SPHK1, ACACB, GADD45A, SLIT2, PSMB8, IL24,
GNE, CYBA, SOCS3, HGFAC, AJUBA, CEBPD, TMPRSS13, CFLAR, VHLL, PTPA, PPP2R1B, HRAS, CDC6, MIR10A, PTGES, EBI3, STMN1, PML, SESN2, OCTN3, RASSF2, TMED7-TICAM2, SEC14L2, ATP4A, STIM1,
RNASEL, ERCC4, TKTL2, SPAG9, LILRB1, IL17D, MT-CO1, TMC6, MIR100, TGFBR1, MIR214, HLA-G, TRAF4, CRH, TAFAZZIN, RARB, CHFR, LRPPRC, COMMD3-BMI1, CDKN3, TGFB1, AGO2, CALCR, MIR944, TUSC8,
HMGB2, MMP1, MIR142, TYMP, SEMA4A, CTSS, BCL2, HLA-B, MIR210, MIR122, HMBOX1, EGR1, APEX1, MIR20A, PIK3CA, AGK, SLC2A1, SNORD14C, PCDH10, MIR124-1, BSG, SLC1A5, RRM2B, SLC46A2, GSTM3,
MTR, MCM7, TCF3, CD1D, WNK1, MIR106A, MIR342, MST1, PPM1D, S100A9, SPINT2, BID, SPARC, CCR6, FHL2, HLTF, MEG3, TIMP2, REG3A, ROBO2, FOLH1B, HOXC10, IL16, MTG1, MDK,
CCEPR, EEF1B2P2, MMP7, PARP1, EPHX1, TFRC, IL23A, STS, MIR195, COMT, DNM2, ERCC1, S100A8, GJB1, IGKV1D-43, XAF1, RBM17, ESR1, IL17A, TRBV20OR9-2, ZNF671, IMP3, RBM45, TMEM54, UBE2B,
SYCP3, NOTCH3, LAMB3, LINC01194, PTGER4, PPARA, PTPN11, PSMD4, PLAT, FLG, BRCA1, RECQL4, PGR, SIRT1, SCAF11, DCTN6, NPRL2, IL6, FKBP14, SGK2, IVL, H19, MIR337, IER3, CDKN1B,
PEBP1, BDNF, MIR27A, JUND
